# heme-copper terminal oxidase activity

Organism: Homo sapiens
Source: Harmonizome dataset GO Molecular Function Annotations
Set type: molecular function
Association: gene-molecular function associations from curated gene annotations
Measurement: association by literature curation

Catalysis of the four-electron reduction of dioxygen (O2) to water, coupled to generation of a proton electrochemical gradient across a membrane. (Gene Ontology, GO_0015002)

Genes (27):
- COX4I2 (cytochrome c oxidase subunit 4I2)
- COX15 (cytochrome c oxidase assembly factor COX15)
- COX8C (cytochrome c oxidase subunit 8C)
- COX7A1 (cytochrome c oxidase subunit 7A1)
- COX10 (cytochrome c oxidase assembly factor heme A:farnesyltransferase COX10)
- MT-CO1 (mitochondrially encoded cytochrome c oxidase I)
- COX7C (cytochrome c oxidase subunit 7C)
- COX7B2 (cytochrome c oxidase subunit 7B2)
- COX6C (cytochrome c oxidase subunit 6C)
- CYB5A (cytochrome b5 type A)
- MT-CO2 (mitochondrially encoded cytochrome c oxidase II)
- COX4I1 (cytochrome c oxidase subunit 4I1)
- COX8A (cytochrome c oxidase subunit 8A)
- COX5A (cytochrome c oxidase subunit 5A)
- COX7A2L (cytochrome c oxidase subunit 7A2 like)
- SURF1 (SURF1 cytochrome c oxidase assembly factor)
- COX7B (cytochrome c oxidase subunit 7B)
- COX6A1 (cytochrome c oxidase subunit 6A1)
- COX5B (cytochrome c oxidase subunit 5B)
- COXFA4 (cytochrome c oxidase associated subunit FA4)
- COA6 (cytochrome c oxidase assembly factor 6)
- COX6A2 (cytochrome c oxidase subunit 6A2)
- COX6B1 (cytochrome c oxidase subunit 6B1)
- COX11 (cytochrome c oxidase copper chaperone COX11)
- COX6B2 (cytochrome c oxidase subunit 6B2)
- COX7A2 (cytochrome c oxidase subunit 7A2)
- MT-CO3 (mitochondrially encoded cytochrome c oxidase III)

Link: http://amigo.geneontology.org/amigo/term/GO:0015002
